# phosphate ion binding

Organism: Saccharomyces cerevisiae S288C
Source: Gene Ontology annotations
Aspect: molecular function
Evidence codes: IMP mutant phenotype

Binding to a phosphate ion.

Genes annotated directly (1):
- HHO1 (histone H1): enables, IMP PMID:15050829; IMP PMID:15878177

Identifier: GO:0042301
Parent terms: is a anion binding
